Set: regulation of histone methylation (GO:0031060)
Species: Drosophila melanogaster
Database: FlyEnrichr library GO Biological Process GeneRIF Predicted zscore
Set type: genes predicted for the term from their co-expression with genes already linked to it

Genes (90):
Acf, ADD1, ago, asp, Bap170, bin3, Blm, Brca2, BRWD3, btz, Capr, Cenp-C, Chd1, chif, CoRest, Cp190, Cul1, CycA, CycE, dco, del, dom, drosha, dup, dx,
E(bx), east, elg1, enok, Fs(2)Ket, G9a, Girdin, Gug, gwl, H, hang, Hmr, hop, Kdm5, kis, lin, lola, mbt, Mi-2, mnb, mod(mdg4), msl-1, Mgtor, mu2, mus101,
nej, nito, Nup153, Nup358, osa, otu, ovo, Pcl, Polr2A, polybromo, Ranbp21, raptor, rictor, rig, rno, Sas-4, Scm, Set8, Sfmbt, skd, slpr, smg, SoYb, spd-2, spn-E,
srl, stwl, SuUR, Tao, Tlk, Top1, Top2, Topors, tor, tral, Tsc1, wisp, woc, yem, zld
